Gene class: Mucopolysaccharidosis
Species: Homo sapiens
Database: Human Protein Atlas

Genes (14):
NAGLU, VPS33A, GNS, SGSH, ARSB, IDUA, HYAL1, GLB1, SUMF1, GUSB, GALNS, IDS, HGSNAT, ARSK
